# Separases (SSE)

Organism: Drosophila melanogaster
Source: FlyBase gene groups

Members (1):
- Sse (Separase)

Identifier: FBgg0001412
Parent terms: subgroup of Cysteine peptidases (CPEPT)
